GO term: oxidoreductase activity, acting on a sulfur group of donors
Species: Arabidopsis thaliana
Database: Gene Ontology annotations
Description: Catalysis of an oxidation-reduction (redox) reaction in which a sulfur-containing group acts as a hydrogen or electron donor and reduces a hydrogen or electron acceptor.
Identifier: GO:0016667
Synonyms: oxidoreductase activity, acting on sulphur group of donors
Parent terms: is a oxidoreductase activity
Child terms with annotated genes: adenylyl-sulfate reductase activity (3); disulfide oxidoreductase activity (61); oxidoreductase activity, acting on a sulfur group of donors, NAD(P) as acceptor (18); oxidoreductase activity, acting on a sulfur group of donors, oxygen as acceptor (7); oxidoreductase activity, acting on a sulfur group of donors, disulfide as acceptor (37); oxidoreductase activity, acting on a sulfur group of donors, quinone or similar compound as acceptor (5); oxidoreductase activity, acting on a sulfur group of donors, iron-sulfur protein as acceptor (2); sulfiredoxin activity (1)
Aspect: molecular function
Evidence codes: IDA direct assay; IEA electronic annotation

Genes annotated directly (2):
- SRX (sulfiredoxin): enables, IDA PMID:17217469; IEA
- TDX (tetraticopeptide domain-containing thioredoxin): enables, IEA

Further genes annotated to more specific terms (97):
AT5G11640, MSRA5, MSRB6, ATTRX4, PDIL2-3, SOX, TH7, AT1G77370, MSRB7, PMSR3, APR3, TH9, AT5G50100, Erv1, AT2G20270, AT1G52990, CXXS1, FCLY, DHAR3, MSRB3, TRX1, AT1G60420, AT1G07080, MSRB8, MSRB4,
QSOX2, TRX-M4, mtLPD1, NTRB, AT4G12900, AT5G15802, LPD1, DHAR1, THX, AT5G42850, GRX4, TRXF1, ACHT2, GRXC2, AT4G12890, AT1G24095, EDA3, DHAR2, CDSP32, CXXS2, AT4G16155, APR1, THM1, ty2, AT3G56420,
GILT, AT4G32580, TRXF2, TRX2, AT1G19550, MSRB2, GR1, NTRC, MSRB1, ATHM2, AT4G12170, AT4G31240, TRX z, AT5G20500, ACHT4, GRXC1, OSH1, SIR, TO2, AT1G52590, SELT, HCF164, TH8, AT5G36270, PMSR2,
MIA40, NTRA, AT4G12870, GR, mtLPD2, TRX5, TO1, APR2, ERO1, AT2G04700, TRX3, PDIL2-2, TY1, MSRB5, MSRB9, PMSR4, ACHT1, QSOX1, ERO2, GrxC5, PMSR1, YUC6
